Organism: Homo sapiens
Source: Enrichr library Elsevier Pathway Collection
Set type: genes taking part in a curated pathway
Resource: http://www.transgene.ru/disease-pathways/

Genes (42):
- RHOA (ras homolog family member A)
- MAP2K6 (mitogen-activated protein kinase kinase 6)
- IL10 (interleukin 10)
- PDPK1 (3-phosphoinositide dependent protein kinase 1)
- SRF (serum response factor)
- CSF3 (colony stimulating factor 3)
- MAP2K3 (mitogen-activated protein kinase kinase 3)
- JAK1 (Janus kinase 1)
- ELK1 (ETS transcription factor ELK1)
- IFNG (interferon gamma)
- JUN (Jun proto-oncogene, AP-1 transcription factor subunit)
- MAP2K2 (mitogen-activated protein kinase kinase 2)
- CDKN1A (cyclin dependent kinase inhibitor 1A)
- NFKBIA (NFKB inhibitor alpha)
- BRAF (B-Raf proto-oncogene, serine/threonine kinase)
- RPS6KA5 (ribosomal protein S6 kinase A5)
- IFNGR2 (interferon gamma receptor 2)
- CREB1 (cAMP responsive element binding protein 1)
- MAPKAPK3 (MAPK activated protein kinase 3)
- HTR1A (5-hydroxytryptamine receptor 1A)
- CSF2 (colony stimulating factor 2)
- CYP1A2 (cytochrome P450 family 1 subfamily A member 2)
- MAPK1 (mitogen-activated protein kinase 1)
- RASGRP1 (RAS guanyl releasing protein 1)
- MAPKAPK2 (MAPK activated protein kinase 2)
- MAPK14 (mitogen-activated protein kinase 14)
- STAT1 (signal transducer and activator of transcription 1)
- PTGS2 (prostaglandin-endoperoxide synthase 2)
- RAP1A (RAP1A, member of RAS oncogene family)
- MAP3K1 (mitogen-activated protein kinase kinase kinase 1)
- GNAI3 (G protein subunit alpha i3)
- JAK2 (Janus kinase 2)
- AKT1 (AKT serine/threonine kinase 1)
- MAPK3 (mitogen-activated protein kinase 3)
- FOS (Fos proto-oncogene, AP-1 transcription factor subunit)
- TNFSF10 (TNF superfamily member 10)
- IFNGR1 (interferon gamma receptor 1)
- IRF1 (interferon regulatory factor 1)
- STAT3 (signal transducer and activator of transcription 3)
- RASGRF1 (Ras protein specific guanine nucleotide releasing factor 1)
- MAP2K1 (mitogen-activated protein kinase kinase 1)
- ITPR1 (inositol 1,4,5-trisphosphate receptor type 1)

Gene set: Clozapine Induced Granulocytopenia
